Organism: Candidozyma auris
Source: Gene Ontology annotations
Aspect: biological process
Evidence codes: IEA electronic annotation

Genes annotated directly: acts upstream of or within, IEA (4):
B9J08_001827, B9J08_005378, CJI97_002488, CJI97_005461

GO term: pyridoxal 5'-phosphate salvage
Any process that generates pyridoxal 5'-phosphate, the active form of vitamin B6, from derivatives of it without de novo synthesis.
Identifier: GO:0009443
Synonyms: pyridoxal 5' phosphate salvage
Parent terms: is a pyridoxal 5'-phosphate biosynthetic process; is a metabolic compound salvage
